Set: GOMF_TRANSPORTER_ACTIVATOR_ACTIVITY
Species: Homo sapiens
Database: MSigDB 2026.2.Hs, GO molecular function
Description: transporter activator activity
Exact source: GO:0141109

Members (30):
- ABCC9 (ATP binding cassette subfamily C member 9)
- ACE2 (angiotensin converting enzyme 2)
- ACTN2 (actinin alpha 2)
- AKAP9 (A-kinase anchoring protein 9)
- AKT1 (AKT serine/threonine kinase 1)
- ANK2 (ankyrin 2)
- ANK3 (ankyrin 3)
- ARFGAP2 (ARF GTPase activating protein 2)
- ATP1B1 (ATPase Na+/K+ transporting subunit beta 1)
- ATP1B2 (ATPase Na+/K+ transporting subunit beta 2)
- ATP1B3 (ATPase Na+/K+ transporting subunit beta 3)
- CACHD1 (cache domain containing 1)
- CLTRN (collectrin, amino acid transport regulator)
- FHL1 (four and a half LIM domains 1)
- GNB1 (G protein subunit beta 1)
- GNG2 (G protein subunit gamma 2)
- HFE (homeostatic iron regulator)
- LRRC26 (leucine rich repeat containing 26)
- LRRC38 (leucine rich repeat containing 38)
- LRRC52 (leucine rich repeat containing 52)
- LRRC55 (leucine rich repeat containing 55)
- NHERF1 (NHERF family PDZ scaffold protein 1)
- PDZK1 (PDZ domain containing 1)
- PRKACA (protein kinase cAMP-activated catalytic subunit alpha)
- RANGRF (RAN guanine nucleotide release factor)
- SMDT1 (single-pass membrane protein with aspartate rich tail 1)
- STK39 (serine/threonine kinase 39)
- SUMO1 (small ubiquitin like modifier 1)
- TMEM237 (transmembrane protein 237)
- WNK3 (WNK lysine deficient protein kinase 3)
